Disease: benign neoplasm
Species: Homo sapiens
Database: Rat Genome Database disease ontology annotations
Description: A disease of cellular proliferation that results in abnormal growths in the body which lack the ability to metastasize.
Identifier: DOID:0060072
Synonyms: benign neoplasms
Parent terms: is a disease of cellular proliferation
Child terms with annotated genes: cell type benign neoplasm (12519); organ system benign neoplasm (2935); hamartoma (36)
Further genes annotated only to more specific terms: 12858
Evidence codes: IAGP association of genotype and phenotype

Genes annotated directly (1):
- SULT1A1 (sulfotransferase family 1A member 1): IAGP PMID:16402077
